# hsa-miR-302e

Organism: Homo sapiens
Source: Harmonizome dataset TargetScan Predicted Nonconserved microRNA Targets
Set type: microRNA
Association: target gene-microRNA associations predicted using nonconserved miRNA seed sequences
Measurement: association by computational motif search

Genes (394):
MIB1 HOXD8 DCAF6 CXCL1 MFAP5 CROT GSTM3 SLC16A10 ANKRD29 NSMCE3 MLH1 GUCA1C FYB2 C6orf15 AIFM1 MYO15A PIK3CA ANKRD55 LRRC66 PHF12 MED8 NFX1 MICA SETD9 ARL4D
LARP1B TMEM86A SZT2 CT55 ZNF77 KDM7A ZKSCAN1 TET2 HFE CYBB DYRK2 MACIR RFX3 USB1 EPS8 TCAIM FAM50B SLC45A2 TRIM6 ST7L SHC4 TPD52L3 CYB5D2 COG5 ZNF776
KRTAP1-3 PLA2G3 PDE4D OXR1 MAGEH1 UQCC6 VPS35 PPM1L RBM44 ALDOB TMEM62 ZNF629 JAK1 BCLAF1 SMNDC1 GPCPD1 PNN ZNF664-RFLNA MASP1 RFLNA HABP4 THAP5 MTCP1 CRHBP APOBEC4
GPR65 NHLRC2 MANEA ACADVL LINC02874 SLC2A2 ZNF568 FAM13B CCP110 UQCC3 PLAC8 ABCA10 ATP11AUN RNASE4 MBLAC2 KHK CLEC2B ATP6V1B2 CNRIP1 MRPL42 BHMT CABLES1 TIMM17A DRAM1 ADAMTSL5
ZFP1 LGI2 TRDN ENTPD5 ZC3H11A ZNF250 BCL2L15 MED17 SLC15A2 GALNT15 SYT13 SERF1B SOX1 SERF1A CLLU1 RNH1 CEP55 ADAT2 KLHL24 GRM5 CD36 TBC1D8B SEC23A LINC02914 IGHMBP2
POLE3 FAHD1 AGGF1 ARHGAP20 CTSS C2CD4A PRAF2 LMOD3 HOXA11 EPHA5 H2AZ2 COL4A2 PNPLA3 ATP6V1C2 PKHD1 ABCG2 GUCY1A1 SAC3D1 GDAP2 MARCHF11 BCL10 ERBB3 XPNPEP3 PAF1 RPGR
VSIG10L SLC5A3 ZNF532 VPS53 ASB13 CAMK2N1 GALNT3 ERCC4 ZNF239 WHAMM LAMP3 GTPBP4 KIR2DS2 GLCE SLC35D3 CATSPER2 KIR2DS5 CYP4V2 FAM13C C19orf44 NLRP3 RBM34 SDHAF3 KIR2DS4 TRIM9
KIF5B WDR5B DCAF5 NOL8 RBBP9 HECTD2 OLFM3 FAM3C CYB5R4 CILP LAMP5 TEX56P TRMT9B STBD1 IDI2 SEMA3C PDE8A GMCL1 CYTH3 TMEM154 GPR34 ZSCAN5B RBM46 NEUROD6 ZNF236
ITSN2 ESS2 DDIAS MIR646HG ZNF711 OR51E1 RNF169 SCARA5 DCUN1D4 PTPMT1 GPR82 BTN3A1 SPACA4 BCAP29 GNGT2 ZIM3 PTPRO MYO19 PTK2 MCM10 SAMD12 DMP1 RCOR3 SH2D7 CARINH
UFL1 AUNIP SLC35F5 PRRG4 USP9X PPP3R2 GLO1 SAP18 HNF4G SCIMP ADGRE2 DDA1 NRCAM ACVR1C GOLGA7 AKAP19 MTURN PRDM10 CA12 ABRA ZNF474 TGM2 SUSD1 ERP29 IHO1
PBK BRWD1 RPS6KA5 ALDH1L2 TCHHL1 MXD3 H2AJ RGS9BP KIR3DS1 FAM110C CPNE1 ZNF25 MYSM1 CACUL1 TMEM202 EZH1 FEZ2 PDCD2 ABHD15 PGRMC1 NSD2 CASP14 MRPL24 DPY19L3 DUSP18
MSL1 GNPDA2 REPIN1 SPIDR C16orf89 FMN1 CLEC4D JMY HPS5 FERRY3 NFATC4 ZNF799 GRIA1 UBR3 PON2 ZSCAN26 SRRT KAZN SLC11A1 PNLIPRP3 SERP1 PGBD5 KMT5B SERPINA10 GK5
RNASEL ARID4B ACSBG2 FGL2 NR4A3 PRRX1 GNB4 DPF3 FNDC7 TSEN2 MYL12B DCTN4 ZNF737 AMOTL1 SEMA4D LRRC10 TRIB1 PCDHA2 CNGB1 ZNF443 ZKSCAN8 ASB9 MAPK10 KCNK15 MAGI1
TARDBP PCDHAC1 MARK1 PCDHAC2 CEP164 ADAM18 CARF PCDHA11 PCDHA8 PCDHA5 PCDHA4 PCDHA7 PCDHA6 PCDHA1 PCDHA3 BNIP1 ERLIN1 GLIS3 PLPPR5 EGFR ZNF502 AGTR2 PCDHA10 PCDHA9 YWHAZ
DCLK1 DCUN1D5 SH3TC2 CPA3 STK33 RELA C18orf32 STXBP1 PCDHA13 CELF2 IRF1 PCDHA12 ALDH9A1 VWA5A GABPB1 RPS20 ZNF229 KIR2DL2 KIR2DL1 RNF103-CHMP3 FRMPD2 DIP2A FAM177A1 FBXO40 C9orf72
SOCS5 KBTBD8 MPZL2 PGBD2 PLAC1 CHMP3 ANKRD45 SPATA31D4 IRF5 AGPS FMOD ARPP19 CLUL1 HRH2 RPL17-C18orf32 SPATA31D3 PHRF1 JAKMIP1 FMR1

Link: http://www.targetscan.org/cgi-bin/targetscan/vert_70/targetscan.cgi?mirg=hsa-miR-302e
